# amyloid fibril formation

Organism: Homo sapiens
Source: Gene Ontology annotations
Aspect: biological process
Evidence codes: EXP inferred from experiment; IDA direct assay; IEA electronic annotation; IEP expression pattern; IMP mutant phenotype; IPI physical interaction; ISS sequence or structural similarity; TAS traceable author statement

The generation of amyloid fibrils, insoluble fibrous protein aggregates exhibiting beta sheet structure, from proteins.

Genes annotated directly (21):
- CAMP (cathelicidin antimicrobial peptide): involved in, EXP PMID:32753597; IDA PMID:32753597
- NUP153 (nucleoporin 153): involved in, IPI with NUP153 PMID:23238392
- B2M (beta-2-microglobulin): involved in, IDA (has input B2M) PMID:28468825
- FUS (FUS DNA/RNA binding protein): involved in, IDA PMID:22579281; EXP PMID:28942918
- RIPK1 (receptor interacting serine/threonine kinase 1): involved in, EXP PMID:22817896; IDA PMID:22817896; IMP (happens during necroptotic process) PMID:22817896
- FKBP1A (FKBP prolyl isomerase 1A): involved in, IDA PMID:18346205
- GSN (gelsolin): involved in, IMP PMID:19904968; IMP (occurs in renal glomerulus) PMID:24601799
- CDSN (corneodesmosin): involved in, EXP PMID:20448140; IDA PMID:20448140
- VHL (von Hippel-Lindau tumor suppressor): involved in, EXP PMID:34431623; IDA PMID:34431623
- SERF1A (small EDRK-rich factor 1A): involved in, IMP PMID:22854022; IMP PMID:31034892
- HNRNPA1 (heterogeneous nuclear ribonucleoprotein A1): involved in, EXP PMID:31043593; IDA PMID:31043593; IDA PMID:33311513
- CD36 (CD36 molecule (CD36 blood group)): involved in, ISS; IEA
- MAPT (microtubule associated protein tau): involved in, EXP PMID:14769047; IDA PMID:14769047; IEP PMID:14769047; EXP PMID:7929085; 2 more
- IAPP (islet amyloid polypeptide): involved in, IDA PMID:22944668
- RIPK3 (receptor interacting serine/threonine kinase 3): involved in, EXP PMID:22817896; IMP (happens during necroptotic process) PMID:22817896; IDA PMID:33790016
- EMD (emerin): involved in, EXP PMID:26415001
- MDM2 (MDM2 proto-oncogene): involved in, IMP PMID:12630860
- TARDBP (TAR DNA binding protein): involved in, IDA PMID:26735904
- CDKN2A (cyclin dependent kinase inhibitor 2A): involved in, IDA PMID:12630860; IMP PMID:12630860
- APP (amyloid beta precursor protein): involved in, IMP PMID:25620700; EXP PMID:26138908; EXP PMID:9737846
- SNCA (synuclein alpha): involved in, EXP PMID:8901511

Genes annotated directly: involved in, TAS; IEA (4):
NAT8, NAT8B, SIAH1, SIAH2

Genes annotated directly: involved in, TAS (4):
- BACE1 (beta-secretase 1)
- FURIN (furin, paired basic amino acid cleaving enzyme)
- PRKN (parkin RBR E3 ubiquitin protein ligase)
- USP9X (ubiquitin specific peptidase 9 X-linked)

Identifier: GO:1990000
Parent terms: is a protein metabolic process; is a supramolecular fiber organization
